Therapeutic Target Database, literature-reported target

Drugs by highest clinical status
Investigative: HALOPEMIDE (inhibitor)

Class: Phosphoric diester hydrolase
Synonyms: PLD-A; PLD; Choline phosphatase
Target: Phospholipase D (PLD)
